# T follicular helper(Tfh) cell, Lymph node

Organism: Homo sapiens
Source: CellMarker 2.0
Tissue: Lymph node
Condition: normal

Marker genes (1):
- CXCR5 (C-X-C motif chemokine receptor 5): experiment (PMID 31533030)

Cell Ontology: CL:0002038
Papers: Mapping the Lineage Relationship between CXCR5 + and CXCR5 - CD4 + T Cells in HIV-Infected Human Lymph Nodes. Cell reports 2019 (PMID 31533030)
